# abnormal nociceptor morphology

Organism: Mus musculus
Source: Mouse Genome Informatics, Mammalian Phenotype annotations of single-gene genotypes

any structural anomaly of any of the peripheral receptors for pain, including receptors sensitive to painful mechanical stimuli, extreme heat or cold, and chemical stimuli

Genes whose perturbation gives this phenotype (2):
- Shc2 (SHC (Src homology 2 domain containing) transforming protein 2): Shc2<tm1Paw>/Shc2<tm1Paw> PMID:11163269
- Lgals1 (lectin, galactose binding, soluble 1): Lgals1<tm1Rob>/Lgals1<tm1Rob> PMID:15733626

Identifier: MP:0000969
Parent terms: is a abnormal sensory neuron morphology
